Organism: Homo sapiens
Source: Harmonizome dataset Pathway Commons Protein-Protein Interactions
Set type: interacting protein
Association: protein-protein associations from low-throughput or high-throughput protein-protein interaction data
Measurement: association by data aggregation

Genes (29):
- KRT8 (keratin 8)
- CPS1 (carbamoyl-phosphate synthase 1)
- HSPB1 (heat shock protein family B (small) member 1)
- MYH9 (myosin heavy chain 9)
- MYLK2 (myosin light chain kinase 2)
- MYH13 (myosin heavy chain 13)
- YWHAE (tyrosine 3-monooxygenase/tryptophan 5-monooxygenase activation protein epsilon)
- MYH7 (myosin heavy chain 7)
- APP (amyloid beta precursor protein)
- ATP5F1B (ATP synthase F1 subunit beta)
- MYL3 (myosin light chain 3)
- H4C6 (H4 clustered histone 6)
- PRKDC (protein kinase, DNA-activated, catalytic subunit)
- ANKRD18A (ankyrin repeat domain 18A)
- YWHAZ (tyrosine 3-monooxygenase/tryptophan 5-monooxygenase activation protein zeta)
- KRT17 (keratin 17)
- TUBA1C (tubulin alpha 1c)
- ACTB (actin beta)
- ACTA2 (actin alpha 2, smooth muscle)
- ATP5F1A (ATP synthase F1 subunit alpha)
- H2BC5 (H2B clustered histone 5)
- EEF1A1 (eukaryotic translation elongation factor 1 alpha 1)
- YWHAB (tyrosine 3-monooxygenase/tryptophan 5-monooxygenase activation protein beta)
- TUT1 (terminal uridylyl transferase 1, U6 snRNA-specific)
- SFN (stratifin)
- H1-0 (H1.0 linker histone)
- YWHAQ (tyrosine 3-monooxygenase/tryptophan 5-monooxygenase activation protein theta)
- UBC (ubiquitin C)
- WNK4 (WNK lysine deficient protein kinase 4)

Set: HMGCS2
3-hydroxy-3-methylglutaryl-CoA synthase 2 (mitochondrial). The protein encoded by this gene belongs to the HMG-CoA synthase family. It is a mitochondrial enzyme that catalyzes the first reaction of ketogenesis, a metabolic pathway that provides lipid-derived energy for various organs during times of carbohydrate deprivation, such as fasting. Mutations in this gene are associated with HMG-CoA synthase deficiency. Alternatively spliced transcript variants encoding different isoforms have been found for this gene.[provided by RefSeq, Oct 2009] (NCBI Entrez Gene Database, 3158)
Link: http://www.ncbi.nlm.nih.gov/gene/3158
